Organism: Homo sapiens
Source: Gene Ontology annotations
Aspect: cellular component
Evidence codes: IBA biological aspect of ancestor; IEA electronic annotation; NAS non-traceable author statement

Genes annotated directly (11):
- DYNC2H1: part of, NAS PMID:30065109; NAS PMID:32229580; IEA
- DYNC2I1: part of, NAS PMID:30065109; NAS PMID:32229580
- DYNC2I2: part of, NAS PMID:30065109; NAS PMID:32229580
- DYNC2LI1: part of, NAS PMID:30065109; NAS PMID:32229580
- DYNLL1: part of, NAS PMID:30065109; NAS PMID:32229580; IEA
- DYNLL2: part of, NAS PMID:30065109; IEA
- DYNLRB1: part of, NAS PMID:30065109; NAS PMID:32229580
- DYNLRB2: part of, NAS PMID:30065109
- DYNLT1: part of, NAS PMID:30065109; NAS PMID:32229580
- DYNLT2B: part of, NAS PMID:30065109; NAS PMID:32229580
- DYNLT3: part of, NAS PMID:30065109

Genes annotated directly: part of, IEA (9):
DISC1 DNAH12 DNAH3 DNAH5 DNAH7 DNAH8 DNAL4 DNHD1 DYNC1H1

Genes annotated directly: part of, IEA; IBA (8):
- DNAH1
- DNAH10
- DNAH11
- DNAH14
- DNAH17
- DNAH2
- DNAH6
- DNAH9

Further genes annotated to more specific terms (23):
- DRC2
- DNAI7
- DNAL1
- DYNLT4
- SNX4 (sorting nexin 4)
- DNAI1
- DNAI4
- ODAD1
- DRC1
- DYNC1I2
- NME8 (NME/NM23 family member 8)
- DYNC1LI2
- DNAI2
- DNAI3
- CFAP70 (cilia and flagella associated protein 70)
- DYNLT2
- DYNC1LI1
- DYNC1I1
- DCTN4 (dynactin subunit 4)
- DNAAF19
- NUDCD3 (NudC domain containing 3)
- TPR (translocated promoter region, nuclear basket protein)
- DYNLT5

GO term: dynein complex
Any of several large complexes that contain two or three dynein heavy chains and several light chains, and have microtubule motor activity.
Identifier: GO:0030286
Parent terms: is a microtubule associated complex; is a catalytic complex
Child terms with annotated genes: axonemal dynein complex (22); cytoplasmic dynein complex (23)
